Organism: Homo sapiens
Source: Harmonizome dataset Pathway Commons Protein-Protein Interactions
Set type: interacting protein
Association: protein-protein associations from low-throughput or high-throughput protein-protein interaction data
Measurement: association by data aggregation

Genes (750):
EPB41L2, REPS1, NAAA, CLCN7, RASL11A, CLTA, PLEKHH1, SCFD1, RAB13, ARHGEF1, SEPTIN2, PPP2R1B, STAT5B, PLEK2, MYOF, COMMD3, AP3S1, SUPT5H, BCR, S100A7, PPM1B, AP3D1, RAB7A, HSPA2, ATP6V1B2,
HSPA1L, ATG7, RPS6KA3, VAMP7, PDCD6, DNAJA1, VPS37B, ASAH1, SMC4, VPS45, HCFC1, PLA2G4B, RAB10, VTI1A, ARCN1, VPS4B, SYNE2, PPP2R2A, CHMP2A, AIDA, TEC, CDC42, ARHGAP18, LIN7C, CASK,
NCSTN, URGCP, STAM, NAPG, RHOT2, DIDO1, OSBP, MARK2, CADPS2, ARHGAP35, RAN, STX3, CISD2, PCTP, TMED10, ARF4, ARF1, CTNND1, STAT3, UHRF1, MYO7B, ATP6V1E1, AP1S1, DOCK1, CNN2,
RAP2B, SNX17, ARHGAP1, BAZ1A, SFT2D2, NUP50, RAB5B, NRBP1, ARHGAP8, COPB1, TMEM43, GOSR2, DNM2, RAB2A, SEPTIN10, UBC, ATP6V1C2, CCND1, VAC14, CTSA, PICK1, ATR, CALM1, GNAI1, GDI2,
VPS36, EPHB2, TAGLN2, SEPTIN7, SLC25A33, IQGAP1, RAB5A, PHB2, SEPTIN9, XPOT, ECSIT, HSPA1B, CDC42SE2, CHMP5, TPM3, SPTLC1, AGK, CDK11A, OSBPL3, UBB, MYO6, VRK1, ATP6V0C, RACK1, GOLPH3,
FGD3, VPS4A, AP1M2, IPCEF1, SMC3, RSF1, NEK9, AP2A2, ARL5A, VIPAS39, HLA-B, HIP1, CSNK2A2, DYNLRB1, EIF2B3, RIMS1, TBC1D4, OSBPL8, RHEB, AHSA1, RANGAP1, CALR, PITPNA, ANXA1, MYH9,
RAB9A, NHERF1, SNX27, HLA-C, PRKDC, PIK3R4, LANCL1, FIG4, VPS11, DCTN2, ANXA9, SFT2D3, ARAP1, DYNLL1, PCMT1, AIFM1, THEM6, LEPR, RAB3GAP2, FERMT1, RAB25, XPO1, EXOC3, MAPK13, SQOR,
SNX1, RABL6, TJP1, IQGAP3, STX18, CSNK1D, SNX7, TRIM24, FLOT1, SYNJ2BP, PDGFRA, NAGLU, ARL1, SNX3, HTT, EIF2B1, NSMCE3, TFRC, ATXN2L, NEU1, SWAP70, CACYBP, SNX5, DOCK6, PPP2CA,
SH2D3A, ARAP3, ARFGEF1, GRB2, ATP6V1G1, ANXA11, SEC61A1, CCDC50, RAB20, ARFRP1, CLN5, DYNC1H1, ANXA3, AP3M1, PDCD4, BLOC1S5, VPS28, TBC1D15, PLEKHF2, PPP1R9B, HOOK2, VPS16, PLEKHA1, PPP1CA, SNX13,
WASHC4, EIF2D, ATP6V1D, SCFD2, ERGIC2, XPO4, CENPV, RAB33B, MAPK14, RAPGEF4, PSEN1, MON2, ELOB, RAB23, HOOK1, EPHA2, TAP2, HAUS3, EXOC5, RPS6KA4, ARHGAP17, FGD4, MAPKAPK3, CSNK1A1, KIFC1,
SNPH, GBF1, STK39, INTS2, ANXA4, SCARB2, LMO7, DOP1B, AP2B1, SNX30, RRAS, OSBPL10, SDF4, AP3B1, PPM1A, SCAMP4, BAZ1B, TGFBRAP1, WASL, SEPTIN11, CHEK1, RAB6A, TXLNA, KIF20B, LAMTOR3,
SEC23A, DYNC1LI2, GLYR1, MCM2, SELENBP1, RAB11B, SHB, RAB14, KHDRBS1, STAT6, TBC1D10B, BAIAP2, XPO7, PACSIN2, TELO2, RANBP1, FLII, RIC8A, JAK1, RACGAP1, GNAS, LEMD3, ANKFY1, ERBIN, TSC1,
FLNB, STX7, IQGAP2, VAMP3, CLPB, CUX1, TJP2, RAB3GAP1, RAB8A, SPECC1L, WASHC2A, PKN2, RANBP17, RAC1, GALC, GSK3B, ILKAP, DGKQ, KNTC1, ACTN4, OXSR1, RAB17, CALU, AP2M1, TAOK1,
RHOA, INSR, PPT1, RAP1GDS1, PHB1, RMND1, PRKAB1, RCN1, ARL2, ASPSCR1, VPS51, ARHGEF10L, PDS5B, RALB, PRKAR2A, ATP6V0A1, EPB41L5, MAPK8, PITPNB, SH3BP1, MAPK1, COG5, TBC1D9B, USP9X, BET1,
KPNB1, RAB35, CLTC, SEC61G, YKT6, PMF1, TRAPPC3, PHLDA2, SMC2, CHMP1B, AP1G1, TBC1D1, ANAPC7, NF1, GNA11, EXOC1, UBE3A, EPS8, TRAPPC5, AKT1S1, STAG1, TAP1, CDC42BPG, ACOT11, PTPN5,
COG3, TXLNG, B3GNT9, MAP2K3, MTOR, EHD1, EHD4, DTNBP1, DNAJA2, STX16, PTK2B, DST, HSPA7, EXOC7, RAB43, SACM1L, VPS26A, CDIPT, CPNE3, CDC23, GAPVD1, SEC31A, ARL6IP1, RHOF, PIK3R1,
LGALS3, KLC4, SGK3, SCYL1, GOLIM4, BNIP1, RCN2, CDK4, CIB1, CTNNB1, DCTN3, RB1, CSTB, NKIRAS2, NSF, ELOC, PSAP, TLN2, GOLPH3L, STX17, PITPNM1, PTPN6, PRKAG1, MAPK7, PTPN9,
CHD3, ABR, PLEKHA5, LRCH4, EMD, BCAP31, ERGIC3, OSBPL11, ATG5, VPS29, GADD45GIP1, NEK6, RALA, SEPTIN8, MVP, PLS1, SNX15, COPB2, DYNC1I2, PRKCD, STARD7, PTPN1, PPP2R1A, ERLIN1, TAOK3,
ACAP2, GNB1, GOSR1, BLOC1S1, GIGYF2, BLOC1S2, GNAI3, MOB1B, BCAP29, ADRM1, STK38, RUFY1, PCYOX1, SNX14, RBX1, GOPC, PSME2, RAB1A, STXBP3, CAPRIN1, EXOC2, GM2A, PLEC, SNX12, PDCD6IP,
VTA1, ROCK1, ZFPL1, NUDC, STOML2, SIGMAR1, EXOC4, STXBP2, PLEKHG3, RABAC1, STEAP3, UCHL3, TRIM28, PDGFRB, STX5, IRF9, MAP2K4, TNFAIP8, TP53BP2, MAPRE1, SMAD4, CDC5L, WDFY3, CHP1, CHMP6,
PPP1R7, GOLGA7, RAB19, ERBB3, PLA2G4A, VPS33A, NHERF2, PRAF2, ZW10, LGMN, RAB21, KIF11, WASHC5, GTPBP1, DUSP3, SHD, SEC61B, ERLIN2, SPTBN1, KIF2A, RIF1, ILK, ATP6V1A, USE1, EPS8L3,
ARL15, UNC93B1, CDK5, ARF6, WWC1, RAP1A, PIN1, MAPK3, VASP, PLEKHA2, VPS52, FNBP1L, RYR2, CHD4, NCAPG, CANX, VAMP8, GRTP1, RTN3, DCTN1, CKAP5, IPO7, SNAP23, TSG101, EGFR,
RPS6KA1, COPS6, HIVEP1, ANXA2, TUBGCP2, TTC19, GRIPAP1, VAV2, SNAPIN, CFTR, WASF2, FRMPD3, MAD2L1, GOLT1B, GBA1, EPS8L2, PPP5C, EIF2B4, STX4, ATM, HAUS1, CHMP1A, ANKRD11, USO1, GNAI2,
TFG, RINT1, PDS5A, MAPKAPK2, LMNA, SYK, PHLDA3, TOM1, SMC1A, CPNE1, STARD10, SEPTIN14, TM9SF1, SEL1L, LGR5, ATG3, HAX1, VPS35, MVB12A, SAR1A, ANXA6, VAPB, BECN1, IST1, COPZ1,
KLC2, BIN1, SEC22B, PGAM5, ANXA5, LRBA, ZWINT, RHOT1, ZWILCH, ULK3, DOCK5, PDZD8, RPS6KA5, TLN1, CDC42BPB, GPRC5A, PTK2, AHNAK, EIF2B5, PLEKHA7, RRAS2, PPP1CB, SNHG32, HSP90AB1, ARFGEF2,
GAA, ATP6V0D1, PSMD2, ITPK1, ATP6V1H, DYNC1LI1, ERGIC1, EXPH5, EIF2B2, GNAQ, PPP4R3A, COPE, LYN, LAMP1, TBC1D17, CPLX1, ABI1, ADAM10, ZFYVE1, NF2, SPC25, DNM1L, BLOC1S4, SCP2, CNPY3,
WASH2P, SNX8, ARL8B, MOSPD2, TRAPPC4, SNTB2, LSG1, COPG1, ARL8A, NRAS, SNX2, PLIN3, HSPA5, SMAD2, STX12, VPS39, DNAJB1, PTP4A1, MAPK8IP3, RAB18, ELMO3, SH3GLB2, HSPA9, SNAP29, ARHGEF26,
NAPA, RABL3, STAT1, EXOC6, TRRAP, HSPD1, VAPA, LRP10, USH1C, TNK1, RAB1B, NIBAN2, COG4, DIAPH1, BLOC1S6, TMED1, SNF8, AP2A1, SH3GLB1, APPL2, STARD5, CDK1, MAP2K2, CLASP2, WLS,
DGKK, HIP1R, RABL2A, USP8, KLC1, WDFY1, KIF5B, TPX2, CSE1L, MAP1S, KIF4A, RSU1, RAB5C, SLC30A9, VPS33B, ANXA7, SNX6, EXOC8, SCAMP1, SCAMP3, LAMP2, RABEP1, SNX9, BCCIP, ATP6V1C1,
CAB39, HGS, HCLS1, RHOG, SH3GL2, ARAF, VPS18, DNMBP, ARHGEF2, VPS25, STAMBPL1, PIK3C2B, SKP1, SCAMP2, NRF1, NEDD1, TTI1, PRKAA1, STAT5A, ACSF2, CFL1, RIN1, YIF1A, KIF1A, S100A9

Gene list: SNX4
sorting nexin 4. This gene encodes a member of the sorting nexin family. Members of this family contain a phox (PX) domain, which is a phosphoinositide binding domain, and are involved in intracellular trafficking. This protein associated with the long isoform of the leptin receptor and with receptor tyrosine kinases for platelet-derived growth factor, insulin, and epidermal growth factor in cell cultures, but its function is unknown. This protein may form oligomeric complexes with family members. Two transcript variants, one protein coding and the other non-protein coding, have been found for this gene. [provided by RefSeq, Nov 2012] (NCBI Entrez Gene Database, 8723)
Link: http://www.ncbi.nlm.nih.gov/gene/8723
